Organism: Saccharomyces cerevisiae S288C
Source: Saccharomyces Genome Database phenotype annotations

Genes whose perturbation gives this phenotype (2):
- CAB1 (pantothenate kinase): reduction of function, classical genetics, permissive temperature (30°C), growth unaffected when compared to wt which is about 10X more susceptible PMID:31409644
- ERG24 (delta(14)-sterol reductase): unspecified, classical genetics, increase in the ED50 of amorolfine relative to the wt strain PMID:41034419

Phenotype: resistance to chemicals: increased (amorolfine)
Parent terms: is a resistance to chemicals: increased
